GO term: L-proline import across plasma membrane
Species: Mus musculus
Database: Gene Ontology annotations
Description: The directed movement of L-proline from outside of a cell, across the plasma membrane and into the cytosol.
Identifier: GO:1904271
Synonyms: L-proline import into cell
Parent terms: is a L-proline transmembrane transport; is a proline import across plasma membrane
Aspect: biological process
Evidence codes: IBA biological aspect of ancestor; IDA direct assay; IEA electronic annotation; ISO sequence orthology; ISS sequence or structural similarity

Genes annotated directly (3):
- Slc38a2 (solute carrier family 38, member 2): involved in, ISS; ISO; IEA
- Slc6a20a (solute carrier family 6 (neurotransmitter transporter), member 20A): involved in, IDA PMID:33428810; IBA; ISO
- Slc6a20b (solute carrier family 6 (neurotransmitter transporter), member 20B): involved in, IBA; ISO
